Organism: Homo sapiens
Source: miEAA, GO Annotations indirect mature

microRNAs (16):
hsa-miR-122-5p, hsa-miR-1226-3p, hsa-miR-125b-5p, hsa-miR-128-3p, hsa-miR-140-3p, hsa-miR-148b-3p, hsa-miR-26b-5p, hsa-miR-320a-3p, hsa-miR-335-5p, hsa-miR-4263, hsa-miR-4640-3p, hsa-miR-4735-5p, hsa-miR-505-3p, hsa-miR-576-5p, hsa-miR-615-3p, hsa-miR-6832-3p

microRNA set: angiotensin maturation (GO:0002003)
